Organism: Schizosaccharomyces pombe
Source: Gene Ontology annotations
Aspect: molecular function
Evidence codes: IDA direct assay

Genes annotated directly (1):
- sst2 (AMSH-like ubiquitin-specific protease): enables, IDA PMID:26368668

GO term: K63-linked polyubiquitin modification-dependent protein binding
Binding to a protein upon poly-ubiquitination formed by linkages between lysine residues at position 63 in the target protein.
Identifier: GO:0070530
Parent terms: is a polyubiquitin modification-dependent protein binding
